Organism: Homo sapiens
Source: GTRD 20.06 (part 4 of 4)
Method: at least one ChIP-seq meta-cluster of the factor in the promoter, -1000 to +100 bp from the transcription start site

Bound genes, continued:
RC3H1-DT, RC3H2, RCAN2, RCAN2-DT, RCBTB1, RCBTB2, RCC1, RCC2, RCHY1, RCN1, RCOR1, RCOR2, RDH10, RDH11, RDH14, RDM1, RDX, RECK, RECQL, RECQL5, REEP3, REEP4, REEP5, REEP6, REL,
REL-DT, RELA, RELB, RELCH, RELL1, RELL2, RENBP, REPIN1, REPS1, RERE, RESF1, REST, RETREG1, RETREG2, RETSAT, REV3L, REX1BD, REXO2, REXO4, RF02164, RFC2, RFC4, RFC5, RFESD, RFFL,
RFTN1, RFWD3, RFX1, RFX2, RFX3, RFX5, RFX5-AS1, RFX7, RFXANK, RGCC, RGL2, RGL4, RGMA, RGMB, RGMB-AS1, RGP1, RGS1, RGS10, RGS12, RGS14, RGS16, RGS2, RGS20, RGS22, RGS3,
RGS5, RGS7, RGS9, RGSL1, RHBDD2, RHBDF1, RHBDF2, RHBDL3, RHEB, RHOB, RHOBTB2, RHOBTB2-AS1, RHOBTB3, RHOC, RHOF, RHOG, RHOH, RHOQ, RHOT1, RHPN1-AS1, RHPN2, RIBC1, RIBC2, RIC1, RIC8B,
RICTOR, RIF1, RIGI, RIIAD1, RILP, RILPL1, RILPL2, RIMKLB, RIMOC1, RIN1, RIN3, RING1, RINL, RINT1, RIOK1, RIOX1, RIPK2, RIPOR2, RIPOR3-AS1, RLIM, RMC1, RMDN1, RMDN3, RMI1, RMND1,
RMND5A, RMP24, RMRP, RN7SK, RN7SKP114, RN7SKP175, RN7SKP276, RN7SKP68, RN7SKP9, RN7SKP92, RN7SL1, RN7SL2, RN7SL297P, RN7SL328P, RN7SL346P, RN7SL391P, RN7SL444P, RN7SL45P, RN7SL473P, RN7SL525P, RN7SL68P, RN7SL698P, RN7SL824P, RN7SL82P, RN7SL832P,
RNA5S12, RNA5S17, RNA5SP146, RNA5SP207, RNA5SP21, RNA5SP237, RNA5SP283, RNA5SP357, RNA5SP371, RNA5SP481, RNASE11, RNASE4, RNASEH1, RNASEH1-DT, RNASEH2A, RNASEH2B, RNASEH2C, RNASEK, RNASEK-C17orf49, RNASET2, RND1, RND2, RND3, RNF103-CHMP3, RNF114,
RNF115, RNF121, RNF122, RNF123, RNF126, RNF135, RNF138, RNF139, RNF139-DT, RNF14, RNF144A, RNF144B, RNF145, RNF146, RNF152, RNF157, RNF166, RNF167, RNF168, RNF170, RNF175, RNF181, RNF182, RNF185, RNF187,
RNF19A, RNF2, RNF20, RNF207, RNF212, RNF213-AS1, RNF214, RNF215, RNF216, RNF217, RNF220, RNF225, RNF227, RNF24, RNF25, RNF26, RNF31, RNF34, RNF38, RNF4, RNF40, RNF41, RNF43, RNF44, RNF5,
RNF6, RNGTT, RNH1, RNPC3, RNPC3-DT, RNPEP, RNPEPL1, RNPS1, RNU1-1, RNU1-6P, RNU1-76P, RNU11, RNU2-17P, RNU2-2, RNU2-37P, RNU4-2, RNU4-75P, RNU4ATAC, RNU4ATAC16P, RNU4ATAC17P, RNU5A-8P, RNU5B-1, RNU5D-1, RNU5E-1, RNU5E-6P,
RNU5F-1, RNU6-1, RNU6-1050P, RNU6-1195P, RNU6-1262P, RNU6-403P, RNU6-433P, RNU6-522P, RNU6-535P, RNU6-610P, RNU6-709P, RNU6-715P, RNU6-841P, RNU6-9, RNU6-92P, RNU6ATAC, RNU6ATAC32P, RNU6ATAC34P, RNU7-128P, RNU7-194P, RNU7-27P, RNU7-47P, RNU7-73P, RNVU1-14, RNVU1-15,
RNVU1-2, RNVU1-21, RNVU1-22, RNVU1-2A, RNVU1-3, RNVU1-31, RNVU1-6, RNY4, RO60, ROBO1, ROBO2, ROCK2, ROM1, ROR1, RORA, RORA-AS1, RORB, ROSSALIND, RP9, RP9P, RPA1, RPA2, RPA3, RPAIN, RPAP1,
RPAP3, RPGR, RPGRIP1L, RPL10P13, RPL10P15, RPL11, RPL12, RPL12P12, RPL13, RPL13P5, RPL17, RPL17-C18orf32, RPL17P15, RPL18, RPL18A, RPL18P4, RPL19P14, RPL21, RPL21P2, RPL22, RPL23A, RPL23AP5, RPL23AP79, RPL23AP81, RPL23AP82,
RPL24, RPL26, RPL27, RPL27A, RPL28, RPL29, RPL3, RPL30P12, RPL31, RPL32P3, RPL34, RPL34-DT, RPL35, RPL36, RPL36A, RPL36A-HNRNPH2, RPL37, RPL37P19, RPL37P25, RPL38, RPL39, RPL39L, RPL4, RPL41, RPL6,
RPL6P3, RPL7, RPL7AP12, RPL7AP5, RPL7AP74, RPL7L1, RPL7P3, RPL9, RPLP0P2, RPLP2, RPN1, RPN2, RPP14, RPP21, RPP30, RPP40, RPPH1, RPRD1A, RPRD1B, RPRD2, RPRM, RPRML, RPS10, RPS10-NUDT3, RPS13,
RPS14, RPS15, RPS15A, RPS15AP1, RPS15AP11, RPS16, RPS19, RPS20, RPS20P28, RPS20P29, RPS20P6, RPS23, RPS25, RPS26, RPS26P21, RPS27A, RPS27P30, RPS28, RPS29, RPS2P46, RPS3A, RPS4X, RPS4XP16, RPS4Y1, RPS5P5,
RPS6KA1, RPS6KA2, RPS6KA3, RPS6KA4, RPS6KA5, RPS6KB1, RPS6KC1, RPS7, RPS9, RPSA, RPSAP31, RPSAP74, RPUSD3, RPUSD4, RRAGB, RRAGC-DT, RRAS, RRBP1, RRM1, RRM2, RRM2B, RRN3, RRP1, RRP12, RRP36,
RRP8, RRS1, RRS1-DT, RSBN1, RSBN1L, RSF1, RSL24D1, RSPH1, RSPH1-DT, RSPH3, RSPO2, RSRC1, RSRC2, RSU1, RTCA, RTCB, RTEL1, RTEL1-TNFRSF6B, RTF2, RTKN, RTL3, RTL5, RTL8B, RTN2, RTN3,
RTN4, RTN4IP1, RTN4R, RTN4RL1, RTN4RL1-AS1, RTRAF, RTTN, RUBCN, RUBCNL, RUFY1, RUFY2, RUFY3, RUFY4, RUMY1, RUNX2, RUSC1, RUSC1-AS1, RUSC2, RUSF1, RUSF1-DT, RUVBL1, RUVBL1-AS1, RUVBL2, RWDD1, RWDD3,
RWDD3-DT, RWDD4, RXFP4, RXRB, S100A1, S100A10, S100A11, S100A13, S100A2, S100A4, S100A5, S100PBP, S1PR1, S1PR4, S1PR5, SAC3D1, SACM1L, SAE1, SALL1, SALL2, SAMD10, SAMD11, SAMD13, SAMD14, SAMD4A,
SAMD4B, SAMTOR, SANBR, SAP18, SAP30, SAP30-DT, SAP30BP, SAP30L, SAP30L-AS1, SAPCD2, SAR1A, SAR1B, SARAF, SARDH, SARS2, SART1, SART3, SASH3, SASS6, SAT1, SAT1-DT, SAT2, SATB1, SATB2, SAV1,
SAXO5, SAXO6, SAYSD1, SBDS, SBF2-AS1, SBK1, SBNO1, SC5D, SCAANT1, SCAF8, SCAI, SCAMP1, SCAMP1-AS1, SCAMP2, SCAMP3, SCAMP4, SCAND3, SCAND3-AS1, SCAP, SCARB1, SCARF1, SCARNA16, SCARNA17, SCARNA18B, SCARNA2,
SCD, SCD5, SCFD1, SCFD2, SCG3, SCG5, SCGB1D2, SCIMP, SCIRT, SCLY, SCML4, SCN1A, SCN1B, SCN3A, SCN3B, SCN4A, SCN4B, SCN5A, SCO1, SCOC, SCPEP1, SCRN3, SCUBE1-AS1, SCYL2, SCYL2P1,
SCYL3, SDAD1, SDAD1P1, SDC1, SDC2, SDC3, SDC4, SDCBP, SDCBP2, SDCCAG8, SDE2, SDF2, SDHA, SDHAF1, SDHAF2, SDHAF3, SDHB, SDHD, SDK1-AS1, SDR39U1, SEC13, SEC14L1, SEC14L2, SEC14L5, SEC22A,
SEC22B, SEC22C, SEC23A, SEC23A-AS1, SEC23IP, SEC24B, SEC24D, SEC31A, SEC61A1, SEC61B, SEC61G, SEC61G-DT, SEC62, SEC63, SECISBP2, SECISBP2L, SECTM1, SEH1L, SEL1L, SELENBP1, SELENOH, SELENOI, SELENOK, SELENOM, SELENON,
SELENOO, SELENOOLP, SELENOS, SELENOV, SELL, SELPLG, SEM1, SEMA3A, SEMA3B, SEMA3C, SEMA3D, SEMA3E, SEMA4A, SEMA4B, SEMA4C, SEMA4D, SEMA5B, SEMA6A, SEMA6B, SEMA6C, SEMA6D, SEMA7A, SENCR, SENP2, SENP5,
SENP7, SENP8, SEPHS1, SEPSECS, SEPTIN1, SEPTIN10, SEPTIN11, SEPTIN2, SEPTIN5, SEPTIN6, SEPTIN8, SEPTIN9, SERF2, SERGEF, SERHL2, SERINC5, SERP1, SERPINB1, SERPINB8, SERPINE1, SERPINE2, SERPINH1, SERPINI1, SERTAD1, SERTAD2,
SERTAD3, SERTAD3-AS1, SERTAD4, SESN1, SESN2, SESN3, SET, SETBP1, SETD1A, SETD1B, SETD4, SETD5, SETD9, SETDB1, SETDB2, SETX, SEZ6, SEZ6L2, SF1, SF3A2, SF3A3, SF3B5, SF3B6, SFI1, SFMBT2,
SFR1, SFSWAP, SFT2D2, SFT2D3, SFTA2, SFXN5, SGF29, SGK1, SGK3, SGMS1, SGO1, SGO2, SGPL1, SGPP1, SGSM2, SGTA, SGTB, SH2B1, SH2B2, SH2D2A, SH2D3C, SH2D6, SH3BGR, SH3BGRL, SH3BGRL3,
SH3BP1, SH3BP2, SH3BP4, SH3D19, SH3GL1, SH3KBP1, SH3PXD2A, SH3PXD2A-AS1, SH3PXD2B, SH3RF1, SH3RF2, SH3RF3, SH3TC1, SH3YL1, SHANK1, SHARPIN, SHB, SHBG, SHC1, SHC2, SHC4, SHF, SHISA2, SHISA5, SHKBP1,
SHLD2, SHLD3, SHMT2, SHOC2, SHOX2, SHROOM3, SIAH1, SIAH2, SIDT2, SIGIRR, SIGLEC15, SIGMAR1, SIK2, SIK3, SIKE1, SIL1, SIN3A, SIN3B, SINHCAF, SIPA1L1, SIPA1L1-AS1, SIPA1L3, SIRAL1, SIRAL2, SIRT1,
SIRT2, SIRT5, SIRT6, SIX2, SIX5, SKA1, SKA2, SKA3, SKAP1, SKAP2, SKI, SKIC2, SKIC3, SKIC8, SKIDA1, SKIL, SKOR1-AS1, SKP1, SLA, SLAIN1, SLAIN2, SLAMF1, SLC10A3, SLC11A1, SLC11A2,
SLC12A1, SLC12A2, SLC12A2-DT, SLC12A4, SLC12A6, SLC12A7, SLC12A8, SLC12A9, SLC12A9-AS1, SLC13A4, SLC14A2, SLC15A4, SLC16A1, SLC16A13, SLC16A2, SLC16A3, SLC16A6, SLC17A5, SLC17A7, SLC1A3, SLC1A3-AS1, SLC1A4, SLC1A5, SLC1A6, SLC20A2,
SLC22A11, SLC22A23, SLC22A4, SLC23A1, SLC24A1, SLC25A1, SLC25A11, SLC25A12, SLC25A14, SLC25A15, SLC25A18, SLC25A19, SLC25A20, SLC25A22, SLC25A23, SLC25A25, SLC25A28, SLC25A29, SLC25A3, SLC25A30, SLC25A32, SLC25A35, SLC25A38, SLC25A40, SLC25A42,
SLC25A44, SLC25A45, SLC25A46, SLC25A5, SLC25A5-AS1, SLC25A6, SLC26A11, SLC26A6, SLC27A1, SLC27A5, SLC27A6, SLC28A2-AS1, SLC29A2, SLC2A1, SLC2A11, SLC2A14, SLC2A3, SLC2A4, SLC2A5, SLC30A1, SLC30A5, SLC30A6, SLC30A6-DT, SLC30A7, SLC30A9,
SLC31A1, SLC33A1, SLC35A1, SLC35A2, SLC35A3, SLC35A5, SLC35B3, SLC35B4, SLC35D1, SLC35D2, SLC35E1, SLC35E3, SLC35E4, SLC35F1, SLC35F2, SLC35G1, SLC35H1, SLC37A1, SLC37A3, SLC37A4, SLC38A10, SLC38A4-AS1, SLC38A6, SLC38A9, SLC39A1,
SLC39A11, SLC39A13, SLC39A14, SLC39A3, SLC39A5, SLC39A6, SLC39A7, SLC39A8, SLC39A9, SLC3A2, SLC40A1, SLC41A1, SLC41A3, SLC43A1, SLC43A3, SLC44A1, SLC44A3-AS1, SLC45A1, SLC48A1, SLC49A4, SLC4A1AP, SLC4A2, SLC4A5, SLC4A7, SLC50A1,
SLC52A2, SLC5A6, SLC60A1, SLC61A1, SLC66A3, SLC67A1, SLC67A2, SLC6A6, SLC6A8, SLC75A1, SLC7A2, SLC7A5, SLC7A6, SLC7A6OS, SLC7A7, SLC8A2, SLC8B1, SLC9A1, SLC9A3-OT1, SLC9A5, SLC9A6, SLC9A7, SLC9A8, SLC9B1, SLC9D1,
SLCO4A1, SLCO5A1, SLEAR, SLF1, SLFN11, SLFN12, SLFN13, SLFN5, SLIRP, SLK, SLMAP, SLTM, SLU7, SLX4IP, SMAD1, SMAD2, SMAD3, SMAD3-AS1, SMAD4, SMAD6, SMAD7, SMAP2, SMARCA2, SMARCA4, SMARCA5,
SMARCAL1, SMARCC1, SMARCC2, SMARCD1, SMARCD2, SMC1A, SMC1B, SMC2, SMC3, SMC4, SMC5, SMCHD1, SMCO4, SMCR8, SMG1, SMG1P1, SMG1P3, SMG5, SMG6, SMG7, SMG7-AS1, SMG8, SMG9, SMIM10L2A, SMIM10L2B,
SMIM12, SMIM14, SMIM14-DT, SMIM2-AS1, SMIM20, SMIM26, SMIM30, SMIM45, SMNDC1, SMPD1, SMPD2, SMPD3, SMPD4, SMPD4BP, SMPDL3B, SMS, SMTN, SMU1, SMUG1, SMURF1, SMURF2, SMYD2, SMYD4, SMYD5, SNAI1,
SNAI3, SNAP23, SNAP47, SNAPC2, SNAPC3, SNAPC5, SNAPIN, SNCAIP, SNCAIP-AS3, SNCB, SNCG, SND1, SNHG10, SNHG11, SNHG20, SNHG21, SNHG25, SNHG29, SNHG3, SNHG31, SNHG32, SNHG33, SNHG4, SNHG5, SNIP1,
SNORA18, SNORA26, SNORA3A, SNORA77B, SNORA8, SNORD104, SNORD118, SNORD125, SNORD12C, SNORD1C, SNORD23, SNORD3J, SNORD43, SNORD48, SNORD49A, SNORD5, SNORD54, SNORD58B, SNORD84, SNRNP200, SNRNP25, SNRNP48, SNRPA, SNRPA1, SNRPB,
SNRPB2, SNRPC, SNRPD1, SNRPD2, SNRPD3, SNRPE, SNTA1, SNTB1, SNTB2, SNTG2, SNU13, SNUPN, SNX1, SNX10, SNX11, SNX13, SNX14, SNX15, SNX17, SNX21, SNX25, SNX29, SNX3, SNX30, SNX30-DT,
SNX5, SNX8, SOAT1, SOCS1, SOCS2, SOCS2-AS1, SOCS3, SOCS4, SOCS5, SOCS7, SOD2, SORBS1, SORBS2, SORBS3, SORCS2, SORD, SORT1, SOS1, SOS2, SOST, SOWAHC, SOWAHD, SOX1, SOX10, SOX11,
SOX12, SOX2-OT, SOX8, SP1, SP140L, SP3, SP4, SP7, SPAG1, SPAG17, SPAG4, SPAG5, SPAG8, SPAG9, SPAST, SPATA1, SPATA12, SPATA13, SPATA2, SPATA20, SPATA31E1, SPATA41, SPATA7, SPATC1L, SPATS2,
SPATS2L, SPCS3, SPDL1, SPECC1, SPEF1, SPEF2, SPEG, SPEN, SPG21, SPHK1, SPHK2, SPICE1, SPIDR, SPIN1, SPIN2B, SPIN4, SPINK2, SPMIP4, SPNS1, SPNS3, SPON2, SPOPL, SPP1, SPPL2A, SPPL2B,
SPPL3, SPR, SPRED1, SPRED2, SPRY2, SPRY3, SPRY4, SPRYD3, SPSB4, SPTAN1, SPTB, SPTBN1, SPTBN4, SPTBN5, SPTLC1, SPTLC2, SPTY2D1, SPX, SQLE, SQLE-DT, SQSTM1, SRA1, SRBD1, SRC, SRCAP,
SRCAP-AS1, SRD5A1, SRD5A3, SREBF1, SREBF2, SREK1, SRF, SRFBP1, SRGAP1, SRGAP2, SRGAP3, SRGN, SRI, SRP14, SRP14-DT, SRP19, SRP54, SRP68, SRP72, SRPK1, SRPK2, SRPK3, SRPRA, SRR, SRRM1,
SRRM2, SRRM2-AS1, SRRM5, SRRT, SRSF10, SRSF11, SRSF2, SRSF3, SRSF4, SRSF5, SRSF7, SRSF8, SS18, SS18L2, SSB, SSBP1, SSBP2, SSBP3, SSBP4, SSPN, SSR2, SSR3, SSTR5, SSTR5-AS1, SSU72,
SSU72-AS1, SSUH2, SSX2IP, ST13, ST18, ST3GAL1, ST3GAL2, ST3GAL4, ST3GAL5, ST6GAL1, ST6GALNAC6, ST6GALNAC6-1, ST7-AS1, ST7-OT4, ST7L, ST8SIA1, ST8SIA5, STAG1, STAG1-DT, STAG2, STAG3, STAG3L3, STAG3L4, STAG3L5P, STAM,
STAM-DT, STAM2, STAMBP, STAMBPL1, STAP1, STAP2, STARD10, STARD3, STARD5, STARD6, STARD7, STAT1, STAT2, STAT3, STAT4-AS1, STAT5A, STAT5B, STAT6, STAU1, STBD1, STC2, STEAP2, STEAP2-AS1, STEAP3, STEEP1,
STIL, STIM1, STIM2, STIM2-AS1, STIMATE, STIMATE-MUSTN1, STING1, STIP1, STK10, STK11IP, STK24, STK3, STK35, STK36, STK39, STK40, STKLD1, STMN1, STMN3, STMND1, STN1, STOM, STOML1, STOML2, STON1,
STON2, STOX1, STPG1, STPG2, STRADA, STRADB, STRAP, STRIP1, STRN3, STT3B, STUB1, STUB1-DT, STUM, STX10, STX11, STX12, STX16, STX16-NPEPL1, STX18, STX18-AS1, STX1A, STX2, STX3, STX4, STX5-DT,
STX6, STX8, STXBP1, STXBP3, STXBP5, STXBP6, STYX, STYXL1, SUB1, SUCLG1, SUCLG2, SUCLG2-DT, SUCO, SUDS3, SUFU, SUGCT, SUGT1, SUGT1-DT, SUGT1P4-STRA6LP, SUGT1P4-STRA6LP-CCDC180, SULF2, SULT1A2, SULT1C2, SUMF2, SUMO1,
SUMO2, SUN1, SUN2, SUPT16H, SUPT20H, SUPT3H, SUPT4H1, SUPT7L, SUPV3L1, SUSD1, SUSD3, SUSD4, SUV39H1, SUZ12, SVBP, SVIL-AS1, SVIP, SVOP, SWI5, SYAP1, SYCE1L, SYDE1, SYMPK, SYNCRIP, SYNE1,
SYNE3-AS1, SYNGAP1, SYNGR2, SYNGR4, SYNJ1, SYNPO, SYNPO2, SYNRG, SYP, SYPL1, SYS1, SYS1-DBNDD2, SYT1, SYT11, SYT12, SYT16, SYT3, SYT5, SYTL1, SYTL3, SYVN1, SZT2, TAB2, TAB3, TACC1,
TACC2, TACC3, TACR2, TADA1, TAF1, TAF10, TAF11, TAF13, TAF15, TAF1A, TAF1A-AS1, TAF1B, TAF1D, TAF2, TAF3, TAF4, TAF4B, TAF5, TAF8, TAF9B, TAFA2, TAGAP, TAGAP-AS1, TAGLN3, TAMALIN,
TANC1, TANGO2, TAOK1, TAOK2, TAP1, TAP2, TARBP1, TARBP2, TARDBP, TARS1, TARS3, TAS1R1, TASL, TASOR2, TATDN1, TATDN2, TAX1BP1, TAX1BP1-AS1, TBATA, TBC1D1, TBC1D10A, TBC1D10C, TBC1D13, TBC1D14, TBC1D15,
TBC1D16, TBC1D19, TBC1D2, TBC1D22A, TBC1D23, TBC1D24, TBC1D2B, TBC1D30, TBC1D31, TBC1D4, TBC1D5, TBC1D8, TBC1D8-AS1, TBC1D8B, TBC1D9, TBCA, TBCB, TBCCD1, TBCD, TBCEL, TBCK, TBK1, TBKBP1, TBL1X, TBL1XR1,
TBL2, TBL3, TBP, TBPL1, TBX3, TBX6, TCAF1, TCAIM, TCEA1, TCEA2, TCEAL9, TCEANC, TCEANC2, TCERG1, TCERG1L, TCF12, TCF19, TCF25, TCF3, TCF4, TCF7, TCF7L2, TCHP, TCL1A, TCP1,
TCP11L1, TCP11L2, TCTN1, TCTN3, TDG, TDRD3, TEAD2, TEAD4, TEC, TECPR1, TECPR2, TECR, TEDC1, TEDC2-AS1, TEF, TEFM, TEKT5, TELO2, Telomerase-vert, TENM4, TENT2, TENT4B, TENT5B, TEP1, TERC,
TERF2, TESC, TESK2, TESMIN, TESPA1, TET3, TEX10, TEX14, TEX14BP, TEX19, TEX22, TEX261, TEX38, TEX41, TEX46, TEX9, TFAM, TFAP2A, TFAP2E-AS1, TFAP4, TFB1M, TFB2M, TFDP1, TFDP2, TFE3,
TFEB, TFG, TFPT, TFRC, TG, TGDS, TGFB1, TGFB1I1, TGFB3, TGFBR2, TGFBR3, TGIF1, TGIF2, TGIF2-RAB5IF, TGILR, TGM5, TGOLN2, THADA, THAP1, THAP10, THAP12, THAP3, THAP5, THAP6, THAP7,
THAP7-AS1, THAP9, THAP9-AS1, THBS3, THBS4, THBS4-AS1, THEM6, THEMIS2, THNSL1, THNSL2, THOC1, THOC2, THOC5, THOC7, THOP1, THPO, THSD4, THTPA, THUMPD1, THUMPD3-AS1, THYN1, TIAL1, TIAM1, TIAM1-AS1, TIAM2,
TICAM1, TICRR, TIFA, TIGAR, TIGD1, TIGD2, TIGD3, TIGD4, TIGD6, TIMM10, TIMM17B, TIMM21, TIMM23, TIMM23B, TIMM29, TIMM44, TIMM8B, TIMM9, TIMP1, TIMP2, TINAGL1, TINF2, TIPARP, TIPE1, TIPIN,
TIPRL, TIRAP-AS1, TJP1, TJP2, TK1, TK2, TKT, TLCD1, TLCD2, TLCD3A, TLCD3B, TLCD5, TLDC2, TLE1, TLE2, TLE4, TLE5, TLE6, TLK1, TLK2, TLL2, TLN1, TLN2, TLNRD1, TLX3,
TM2D2, TM4SF19-AS1, TM7SF2, TM7SF3, TM9SF1, TM9SF2, TM9SF3, TM9SF4, TMA16, TMA7, TMA7B, TMBIM1, TMBIM4, TMBIM6, TMC4, TMC6, TMC7, TMC8, TMCC1, TMCC1-DT, TMCC2, TMCC3, TMCO1, TMCO4, TMCO6,
TMED10, TMED2, TMED5, TMED7, TMED7-TICAM2, TMED9, TMEFF1, TMEM100, TMEM101, TMEM105, TMEM106A, TMEM106C, TMEM107, TMEM108, TMEM11, TMEM11-DT, TMEM120A, TMEM120B, TMEM121, TMEM123, TMEM123-DT, TMEM126B, TMEM127, TMEM130, TMEM131L,
TMEM132A, TMEM134, TMEM135, TMEM138, TMEM141, TMEM143, TMEM145, TMEM147-AS1, TMEM14A, TMEM14B, TMEM14B-DT, TMEM14C, TMEM150C, TMEM151B, TMEM164, TMEM167B, TMEM167B-DT, TMEM177, TMEM18, TMEM181, TMEM182, TMEM183AP4, TMEM184A, TMEM184B, TMEM184B-AS1,
TMEM186, TMEM192, TMEM198, TMEM198B, TMEM200B, TMEM205, TMEM209, TMEM210, TMEM214, TMEM217, TMEM219, TMEM220, TMEM221, TMEM222, TMEM223, TMEM229B, TMEM230, TMEM231, TMEM232, TMEM234, TMEM235, TMEM237, TMEM238, TMEM243, TMEM245,
TMEM250, TMEM254, TMEM255B, TMEM256, TMEM259, TMEM260, TMEM263, TMEM263-DT, TMEM266, TMEM267, TMEM268, TMEM272, TMEM273, TMEM277P, TMEM30A-DT, TMEM30CP, TMEM33, TMEM37, TMEM39A, TMEM39B, TMEM41A, TMEM44, TMEM50B, TMEM51, TMEM51-AS1,
TMEM59, TMEM60, TMEM62, TMEM63A, TMEM63B, TMEM63C, TMEM64, TMEM65, TMEM70, TMEM71, TMEM79, TMEM82, TMEM87A, TMEM87B, TMEM8B, TMEM91, TMEM94, TMEM97, TMEM9B, TMPO-AS1, TMPOP2, TMPPE, TMPRSS3, TMSB10, TMSB15B,
TMSB4X, TMT1A, TMT1B, TMTC1, TMTC2, TMTC4, TMX1, TMX3, TMX4, TNF, TNFAIP1, TNFAIP3, TNFAIP8, TNFRSF10B-AS1, TNFRSF10C, TNFRSF11B, TNFRSF13C, TNFRSF14, TNFRSF19, TNFRSF21, TNFRSF8, TNFSF10, TNFSF9, TNIK, TNIP1,
TNK2, TNKS, TNKS2-DT, TNNC2, TNNI1, TNNI3, TNNT1, TNNT2, TNPO2, TNPO3, TNRC18, TNRC6B, TNRC6C, TNS1, TNS2, TNS2-AS1, TNS4, TNXB, TOB1, TOB1-AS1, TOB2, TOE1, TOM1L2, TOMM20, TOMM22,
TOMM34, TOMM40, TOMM40L, TOMM6, TONSL, TOP1MT, TOP2A, TOP2B, TOP3A, TOP3B, TOPBP1, TOPORS, TOR1A, TOR1AIP1, TOR1AIP2, TOR3A, TOR4A, TOX-DT, TOX2, TOX4, TP53, TP53BP2, TP53I11, TP53I3, TP53INP1,
TP53INP2, TP53RK, TP53TG1, TP53TG5, TP73, TPBG, TPD52L2, TPGS1, TPH2, TPI1P2, TPM1, TPM2, TPM3, TPM4, TPMT, TPO, TPP1, TPR, TPRA1, TPRG1, TPRG1L, TPRKB, TPRN, TPST2, TPT1,
TPTE2-AS1, TPX2, TRA2A, TRABD, TRABD2B, TRAC, TRADD, TRAF3IP2-AS1, TRAF3IP3, TRAF4, TRAF6, TRAF7, TRAIP, TRAJ10, TRAJ7, TRAK1, TRAK2, TRAM1, TRAM2, TRAM2-AS1, TRAPPC1, TRAPPC10, TRAPPC11, TRAPPC12, TRAPPC13,
TRAPPC14, TRAPPC2, TRAPPC2L, TRAPPC3, TRAPPC4, TRAPPC5, TRAPPC6B, TRAPPC8, TRAPPC9, TRBV8-1, TRD-AS1, TRDD3, TRDMT1, TRDV2, TREML2, TRERF1, TREX1, TREX2, TRGV1, TRGV3, TRGV5, TRGV7, TRGV9, TRHDE, TRIAP1,
TRIB1, TRIB3, TRIM11, TRIM13, TRIM14, TRIM21, TRIM23, TRIM24, TRIM25, TRIM27, TRIM28, TRIM3, TRIM32, TRIM33, TRIM34, TRIM35, TRIM36, TRIM38, TRIM39, TRIM41, TRIM44, TRIM46, TRIM47, TRIM5, TRIM52,
TRIM59, TRIM6, TRIM6-TRIM34, TRIM62, TRIM69, TRIM7, TRIM8, TRIO, TRIOBP, TRIP10, TRIP12, TRIP13, TRIP4, TRIP6, TRIR, TRMO, TRMT10A, TRMT11, TRMT112, TRMT13, TRMT1L, TRMT2A, TRMT44, TRMT5, TRMT6,
TRMT61A, TRMU, TRNAU1AP, TRPA1, TRPC5OS, TRPM2, TRPM8, TRUB1, TRUB2, TSACC, TSC1, TSC2, TSC22D1, TSC22D2, TSC22D4, TSEN15, TSEN34, TSEN54, TSFM, TSGA10, TSHR, TSHZ1, TSHZ3, TSKU, TSKU-AS1,
TSLIG1, TSLIG3B, TSLIG3C, TSN, TSNAXIP1, TSPAN10, TSPAN12, TSPAN13, TSPAN14, TSPAN17, TSPAN32, TSPAN33, TSPAN9, TSPO, TSPOAP1, TSPOAP1-AS1, TSPYL1, TSPYL2, TSR1, TSSC4, TSSK3, TSSK6, TSTD1, TSTD2, TSTD3,
TTBK1, TTBK2, TTC13, TTC17, TTC21A, TTC21B, TTC23, TTC24, TTC27, TTC28, TTC28-AS1, TTC32, TTC33, TTC38, TTC39A, TTC39B, TTC39C, TTC39C-AS1, TTC4, TTC41P, TTC6, TTC7A, TTC9C, TTF2, TTI1,
TTK, TTL, TTLL1, TTLL12, TTLL4, TTLL6, TTLL9, TTPA, TTPAL, TTTY14, TTYH1, TTYH2, TTYH3, TUB, TUBA1A, TUBA1C, TUBA4A, TUBA8, TUBB, TUBB2A, TUBB4A, TUBB4B, TUBD1, TUBG2, TUBGCP3,
TUBGCP5, TUBGCP6, TUFT1, TUG1, TULP4, TUSC1, TUSC3, TUT4, TUT7, TWF1, TWF2, TWNK, TWSG1, TWSG1-DT, TXLNA, TXLNG, TXLNGY, TXN2, TXNDC11, TXNDC12, TXNDC15, TXNDC16, TXNDC17, TXNDC9, TXNIP,
TXNL1, TXNL4A, TXNL4B, TXNRD1, TXNRD2, TYK2, TYMS, TYRO3, TYSND1, TYW1, TYW3, TYW5, TZMP1, U2AF1L4, U2AF2, U2SURP, U2SURP-AS1, U47924.2, UACA, UAP1, UBA1, UBA3, UBA5, UBA6, UBA6-DT,
UBA7, UBAC2-AS1, UBAP1, UBAP2, UBAP2L, UBASH3B, UBB, UBC, UBE2B, UBE2C, UBE2D1, UBE2D3, UBE2D4, UBE2E1, UBE2F, UBE2G1, UBE2G2, UBE2I, UBE2K, UBE2L5, UBE2M, UBE2O, UBE2Q1, UBE2Q2, UBE2Q2P1,
UBE2Q2P6, UBE2R2, UBE2T, UBE2V1, UBE2V1P4, UBE2V2, UBE2W, UBE2Z, UBE3A, UBE3B, UBE3C, UBE3D, UBE4A, UBE4B, UBFD1, UBIAD1, UBL4A, UBL7, UBL7-DT, UBN2, UBOX5, UBQLN1-AS1, UBQLN4, UBR2, UBR3,
UBR4, UBR5, UBR7, UBTD1, UBTD2, UBTF, UBXN1, UBXN10, UBXN2A, UBXN2B, UBXN6, UBXN7, UBXN8, UCHL5, UCK2, UCKL1, UCP2, UEVLD, UFL1, UFSP1, UFSP2, UGDH, UGDH-AS1, UGGT1, UGGT2,
UGP2, UGT3A2, UHRF2, ULBP1, ULBP3, ULK4, UMAD1, UMODL1-AS1, UMPS, UNC119, UNC119B, UNC13B, UNC13D, UNC50, UNC5B-AS1, UNC5C, UNC79, UNG, UNK, UNKL, UNKL-AS1, UPF1, UPF2, UPF3A, UPF3B,
UPK2, UPP1, UPP2, UQCC1, UQCC2, UQCC4, UQCC5, UQCC6, UQCR10, UQCR11, UQCRC2, UQCRFS1-DT, URB2, URGCP, URM1, USB1, USF1, USF3, USP1, USP11, USP13, USP15, USP16, USP18, USP19,
USP2, USP2-AS1, USP22, USP24, USP25, USP27X, USP27X-DT, USP28, USP3, USP30, USP31, USP32, USP33, USP36, USP37, USP38, USP38-DT, USP39, USP4, USP40, USP41P, USP42, USP43, USP45, USP47,
USP48, USP53, USP54, USP6NL, USP7, USP7-AS1, USP8, USP9X, UST, UTP14A, UTP18, UTP23, UTP3, UTP4, UTRN, UVRAG, UXS1, UXT-AS1, VAC14, VAMP1, VAMP2, VAMP7, VAMP8, VANGL1, VANGL2,
VAPA, VARS1, VARS2, VASH2, VASP, VAT1, VAV1, VAV3, VAV3-AS1, VAX2, VBP1, VCAN, VCF1, VCF2, VCL, VCP, VCPIP1, VDAC2, VDR, VEGFA, VESTAR, VEZF1, VEZT, VGLL4, VHL,
VIM, VIPAS39, VIPR1, VIRMA, VIRMA-DT, VKORC1, VLDLR, VLDLR-AS1, VMA12, VMA22, VMP1, VOPP1, VPREB1, VPREB3, VPS11, VPS13A, VPS13A-AS1, VPS13B, VPS13D, VPS26A, VPS26C, VPS28, VPS29, VPS33A, VPS33B,
VPS33B-DT, VPS35, VPS35L, VPS36, VPS37B, VPS37C, VPS37D, VPS41, VPS45, VPS4A, VPS50, VPS51, VPS53, VPS72, VRK1, VRK2, VRK3, VSIG10, VSNL1, VTA1, VTI1A, VTRNA1-2, VTRNA1-3, VWA1, VWA7,
VWA8, VWCE, WAC, WAPL, WAPL-DT, WAS, WASF1, WASF2, WASHC3, WASHC5, WASL, WBP1, WBP11, WBP2, WBP4, WDCP, WDFY2, WDFY3, WDFY3-AS2, WDFY4, WDHD1, WDPCP, WDR1, WDR11, WDR11-DT,
WDR12, WDR13, WDR18, WDR19, WDR24, WDR25, WDR27, WDR31, WDR35, WDR35-DT, WDR36, WDR37, WDR41, WDR43, WDR44, WDR45, WDR46, WDR48, WDR5, WDR54, WDR55, WDR5B, WDR7, WDR70, WDR73,
WDR74, WDR75, WDR76, WDR77, WDR82, WDR86, WDR86-AS1, WDR87, WDR89, WDR90, WDR91, WDSUB1, WDTC1, WEE1, WEE2-AS1, WHAMM, WHR1, WHSC1L2P, WIPF1, WIPF2, WIPI1, WIZ, WLS, WNK1, WNK2,
WNK3, WNT10A, WNT16, WNT5A, WRAP53, WRN, WRNIP1, WT1-AS, WTAP, WTIP, WWC2, WWC2-AS2, WWC3, WWOX, WWP1, WWP1-AS1, WWP2, WWTR1, WWTR1-AS1, XBP1, XIRP1, XIST, XKR4, XKR8, XNDC1N,
XPC, XPNPEP1, XPNPEP2, XPNPEP3, XPO1, XPO7, XPOT, XPR1, XRCC1, XRCC2, XRCC5, XRN2, XTBD1, XXYLT1, XYLT1, XYLT2, YAF2, YAP1, YAP1-DT, YARS1, YARS2, YBEY, YBX1, YBX3, YDJC,
YEATS2, YIF1A, YIF1B, YIPF1, YIPF2, YIPF5, YJU2, YKT6, YME1L1, YOD1, YPEL1, YPEL3, YPEL3-DT, YTHDC1, YTHDF1, YTHDF2, YTHDF3, YWHAB, YWHAE, YWHAG, YWHAH, YWHAQ, YWHAQP7, YWHAZ, YY1,
YY1AP1, Y_RNA, Z82214.1, Z82244.2, Z93930.2, Z94721.1, Z95114.4, Z98752.4, Z99774.1, ZACN, ZAR1L, ZBBX, ZBED11, ZBED3, ZBED3-AS1, ZBED4, ZBED5, ZBED5-AS1, ZBED8, ZBED8L, ZBTB1, ZBTB10, ZBTB11, ZBTB11-AS1, ZBTB12,
ZBTB14, ZBTB18, ZBTB2, ZBTB20, ZBTB20-AS4, ZBTB22, ZBTB25, ZBTB26, ZBTB3, ZBTB35, ZBTB37, ZBTB4, ZBTB40, ZBTB41, ZBTB42, ZBTB44-DT, ZBTB45, ZBTB6, ZBTB7C, ZBTB8A, ZBTB9, ZC2HC1C, ZC3H10, ZC3H12A, ZC3H12C,
ZC3H12D, ZC3H13, ZC3H3, ZC3H4, ZC3H6, ZC3H7B, ZC3HAV1, ZC3HC1, ZCCHC14, ZCCHC2, ZCCHC24, ZCCHC4, ZCCHC7, ZCRB1, ZCWPW1, ZCWPW2, ZDHHC13, ZDHHC14, ZDHHC16, ZDHHC17, ZDHHC2, ZDHHC20, ZDHHC23, ZDHHC24, ZDHHC4,
ZDHHC5, ZDHHC6, ZDHHC7, ZDHHC8, ZEB1, ZEB1-AS1, ZEB2, ZEB2-AS1, ZER1, ZFAND1, ZFAND2B, ZFAND3, ZFAND3-DT, ZFAND4, ZFAND5, ZFAND6, ZFAS1, ZFHX2, ZFHX3, ZFHX3-AS1, ZFHX4, ZFP1, ZFP28, ZFP28-DT, ZFP3,
ZFP3-DT, ZFP30, ZFP36L1, ZFP62, ZFP64, ZFP69, ZFP69B, ZFP82, ZFP91, ZFPL1, ZFR, ZFX, ZFYVE1, ZFYVE19, ZFYVE26, ZFYVE27, ZFYVE9, ZGRF1, ZHX1, ZHX1-C8orf76, ZHX2, ZHX3, ZIK1, ZKSCAN2, ZKSCAN3,
ZKSCAN4, ZKSCAN5, ZKSCAN8, ZMAT3, ZMAT5, ZMIZ1, ZMIZ1-AS1, ZMIZ2, ZMPSTE24, ZMYM1, ZMYM2, ZMYM4, ZMYM5, ZMYM6, ZMYND12, ZMYND15, ZMYND8, ZNF10, ZNF101, ZNF106, ZNF112, ZNF114, ZNF12, ZNF133, ZNF135,
ZNF136, ZNF138, ZNF14, ZNF140, ZNF142, ZNF143, ZNF143-AS1, ZNF148, ZNF154, ZNF155, ZNF160, ZNF165, ZNF169, ZNF175, ZNF180, ZNF181, ZNF184, ZNF189, ZNF195, ZNF2, ZNF20, ZNF200, ZNF205, ZNF207, ZNF211,
ZNF212, ZNF213, ZNF213-AS1, ZNF214, ZNF217, ZNF219, ZNF22-AS1, ZNF221, ZNF222, ZNF223, ZNF224, ZNF225, ZNF225-AS1, ZNF226, ZNF227, ZNF230, ZNF230-DT, ZNF232, ZNF232-AS1, ZNF233, ZNF234, ZNF235, ZNF236, ZNF236-DT, ZNF24,
ZNF248, ZNF25, ZNF25-DT, ZNF250, ZNF251, ZNF252P, ZNF254, ZNF256, ZNF260, ZNF263, ZNF264, ZNF271P, ZNF274, ZNF276, ZNF28, ZNF280C, ZNF280D, ZNF281, ZNF282, ZNF283, ZNF286A, ZNF286B, ZNF292, ZNF295-AS1, ZNF3,
ZNF30, ZNF302, ZNF304, ZNF311, ZNF317, ZNF318, ZNF32, ZNF320, ZNF321P, ZNF322, ZNF324B, ZNF326, ZNF331, ZNF334, ZNF337, ZNF337-AS1, ZNF33A, ZNF33B, ZNF34, ZNF341, ZNF341-AS1, ZNF343, ZNF347, ZNF350, ZNF354A,
ZNF354B, ZNF367, ZNF37A, ZNF383, ZNF384, ZNF385A, ZNF385D-AS1, ZNF394, ZNF395, ZNF397, ZNF407, ZNF407-AS1, ZNF408, ZNF41, ZNF410, ZNF414, ZNF416, ZNF417, ZNF419, ZNF423, ZNF428, ZNF43, ZNF431, ZNF432, ZNF433-AS1,
ZNF436, ZNF436-AS1, ZNF438, ZNF439, ZNF44, ZNF441, ZNF442, ZNF443, ZNF444, ZNF445, ZNF446, ZNF449, ZNF45, ZNF451, ZNF460, ZNF460-AS1, ZNF461, ZNF468, ZNF473, ZNF48, ZNF480, ZNF490, ZNF491, ZNF496, ZNF500,
ZNF501, ZNF503, ZNF503-AS1, ZNF503-AS2, ZNF506, ZNF507, ZNF512, ZNF513, ZNF514, ZNF516-AS1, ZNF518A, ZNF521, ZNF524, ZNF525, ZNF526, ZNF529, ZNF529-AS1, ZNF530, ZNF536, ZNF540, ZNF544, ZNF546, ZNF548, ZNF551, ZNF554,
ZNF555, ZNF557, ZNF558, ZNF559, ZNF559-ZNF177, ZNF561, ZNF561-AS1, ZNF567, ZNF568, ZNF569, ZNF570, ZNF571, ZNF573, ZNF574, ZNF575, ZNF576, ZNF577, ZNF579, ZNF580, ZNF581, ZNF584, ZNF585A, ZNF585B, ZNF587B, ZNF596,
ZNF605, ZNF606, ZNF607, ZNF608, ZNF609, ZNF610, ZNF611, ZNF614, ZNF620, ZNF622, ZNF623, ZNF625, ZNF626, ZNF627, ZNF628, ZNF629, ZNF638, ZNF639, ZNF641, ZNF644, ZNF646, ZNF649, ZNF649-AS1, ZNF652, ZNF652-AS1,
ZNF654, ZNF658, ZNF668, ZNF669, ZNF670, ZNF670-ZNF695, ZNF671, ZNF674, ZNF674-AS1, ZNF684, ZNF687, ZNF687-AS1, ZNF688, ZNF69, ZNF691, ZNF691-DT, ZNF692, ZNF692-DT, ZNF695, ZNF696, ZNF697, ZNF699, ZNF702P, ZNF703, ZNF704,
ZNF706, ZNF709, ZNF71, ZNF710, ZNF711, ZNF713, ZNF718, ZNF721, ZNF730, ZNF736, ZNF74, ZNF740, ZNF747, ZNF747-DT, ZNF75D, ZNF76, ZNF763, ZNF766, ZNF767P, ZNF770, ZNF771, ZNF775, ZNF776, ZNF778, ZNF778-DT,
ZNF780B, ZNF781, ZNF782, ZNF784, ZNF785, ZNF786, ZNF787, ZNF79, ZNF790-AS1, ZNF791, ZNF792, ZNF799, ZNF800, ZNF805, ZNF808, ZNF81, ZNF813, ZNF814, ZNF821, ZNF823, ZNF827, ZNF83, ZNF831, ZNF833P, ZNF836,
ZNF839, ZNF84, ZNF84-DT, ZNF843, ZNF845, ZNF850, ZNF850-DT, ZNF852, ZNF862, ZNF865, ZNF878, ZNF879, ZNF880, ZNF892, ZNF90, ZNF91, ZNFX1, ZNG1B, ZNHIT1, ZNHIT2, ZNHIT3, ZNHIT6, ZNRD2, ZNRF1, ZNRF2,
ZNRF3, ZP1, ZPR1, ZRANB2, ZRANB2-DT, ZRANB3, ZSCAN10, ZSCAN16-AS1, ZSCAN2, ZSCAN20, ZSCAN21, ZSCAN25, ZSCAN26, ZSCAN30, ZSCAN31, ZSCAN5A, ZSCAN5A-AS1, ZSCAN9, ZSWIM1, ZSWIM5, ZSWIM6, ZSWIM8, ZSWIM9, ZUP1, ZW10,
ZWILCH, ZWINT, ZYX, ZZZ3

Factor: IKZF3 (IKAROS family zinc finger 3)
